# spermatogenesis (GO:0007283)

Organism: Caenorhabditis elegans
Source: WormEnrichr library GO Biological Process GeneRIF Predicted zscore
Set type: genes predicted for the term from their co-expression with genes already linked to it

Genes (200):
ani-2, apc-1, aspm-1, athp-1, athp-2, atl-1, bath-12, bath-19, bath-34, btf-1, C09D4.4, C14B1.7, C14C11.2, C16A11.3, C16A11.4, C27D9.1, C27F2.7, C28A5.1, C30G12.6, cas-2, cbd-1, cdc-48.2, ceh-92, chs-1, clk-2,
coh-4, cpb-1, cpb-3, cpg-4, cye-1, czw-1, D1044.6, ddx-19, deps-1, dna-2, dnj-28, dog-1, drp-1, duo-1, duo-3, ect-2, ego-1, F25G6.9, F26F2.7, F26G1.1, F44E7.4, F45F2.10, F46B6.5, F54D10.4, F54E12.2,
F56C9.6, gla-3, glh-2, glh-3, glp-1, H04D03.2, H05L14.2, hcp-1, hcp-2, hcp-4, herd-1, heri-1, him-1, him-6, hira-1, hpo-40, hrde-1, hrpk-2, htp-3, icp-1, immt-2, ints-11, ints-2, ints-4, isw-1,
K05C4.4, K11H3.4, K11H3.8, K12D12.5, klc-1, klp-19, lex-1, lotr-1, lrg-1, M01F1.8, M116.5, mask-1, mel-28, memi-1, met-2, mip-1, mip-2, morc-1, mre-11, mrp-7, msh-2, msh-5, msh-6, mut-7, natc-1,
nefr-1, nemp-1, nmy-2, nop-1, nos-1, nos-3, npp-10, npp-12, npp-14, npp-15, npp-21, npp-3, npp-6, npp-9, ntl-2.2, orc-1, parp-1, pgap-1, pid-4, pid-5, plk-2, pold-1, pole-1, polq-1, prg-1,
puf-8, R06C7.2, R07B7.2, R10H10.7, R119.1, rad-54.L, rcor-1, rev-3, rga-3, rmh-1, rnp-8, rod-1, rpn-1, rpn-2, rrf-3, rsa-2, rtel-1, scc-1, sdha-2, sep-1, smc-4, smc-6, smgl-2, snpc-4, spd-2,
spd-5, spe-44, such-1, sumv-1, sun-1, syp-5, T07C4.3, T11G6.5, T12C9.7, T23H2.3, T26A5.2, tat-3, tbc-2, tbcd-1, tim-1, tpp-2, uba-1, ufd-3, usp-48, W05F2.6, wago-1, wago-4, wdr-5.3, wee-1.3, wrn-1,
xnd-1, xpc-1, xpf-1, Y110A7A.15, Y32B12B.4, Y37H2A.18, Y37H2A.7, Y43E12A.3, Y53C10A.1, Y53C12A.11, Y53F4B.9, Y56A3A.16, Y57A10A.1, Y57A10A.31, Y57A10A.4, Y59A8B.21, Y66D12A.19, Y82E9BR.2, ythc-2, ZC317.7, zim-3, zipt-7.1, ztf-20, zwl-1, zyg-9
